# Tumors Of Adrenal Cortex

Organism: Homo sapiens
Source: Enrichr library GeDiPNet 2023
Set type: genes associated with a disease
Resource: http://gedipnet.bicnirrh.res.in/

Genes (9):
CDKN2A, CHEK2, GNAI2, IDH1, IDH2, MDM2, PRKAR1A, PTEN, TP53
